Organism: Mus musculus
Source: Enrichr library miRTarBase 2017
Set type: experimentally supported targets of a microRNA
Resource: http://mirtarbase.mbc.nctu.edu.tw/

Genes (198):
Abi2, Acer1, Aco1, Afap1, Agl, Ajuba, Akap5, Akap8, Arhgap19, Armc2, Bach2, Bcs1l, Birc5, Bpnt1, Bysl, C12ORF65, C5ORF22, C6ORF47, Ca9, Cbfa2t2, Cbln3, Ccdc127, Ccdc157, Cd55, Cd93,
Cdk7, Cdnf, Cdr2l, Cep68, Cep97, Cflar, Commd8, Crkl, Ctsa, Cwc25, Cyb5d2, Cybrd1, Cyp2e1, Dars2, Ddhd2, Decr2, Dennd6a, Dhx37, Dll3, Dnase2a, Dusp18, Dusp3, Dusp9, Dynll1, Emc1,
Entpd5, Ercc4, Ercc6, Exosc4, Fadd, Fam227a, Fam81a, Fitm2, Fnbp1, Foxl1, Fzd7, Gask1b, Gcnt3, Gdpgp1, Gfpt1, Gngt1, Gnl3l, Gpr68, Gtpbp3, H2ac15, H4c16, Hnrnpab, Hs3st3b1, Iba57, Ifnar1,
Ift56, Il17ra, Inpp5e, Irak2, Irgm1, Isg20l2, Itsn1, KIAA0408, KIAA1551, Kif1b, Kif24, Kl, Klhl41, Knop1, Ldlrad2, Lix1, Lrrc19, Lrrc4b, Lrrc58, Luc7l2, Man2a2, Mapk1ip1l, Marchf2, Mbd4, Mcc,
Mdc1, Mga, Mmp25, Mrgprx2, Mroh1, Mrpl11, Mrpl17, Mrpl40, Nell2, Nip7, Nmrk2, Nsl1, Ntf5, Nucleolin, Nup214, Orai3, Orc4, Ostf1, Pafah1b2, Parp11, Pcdhb6, Pex13, Piga, Pigv, Plaat3,
Plek, Pnpla3, Poglut3, Polr3gl, Pphln1, Ppp1r3a, Prdx1, Prss22, Psmb11, Ptk6, Ptpn2, Ptpn3, Pycr1, Rbm34, Rchy1, Reep3, Rmi2, Rnd1, Rps3, Rrp36, Samd8, Sc5d, Sec22c, Sema3e, Senp5,
SERPINA1, Sfn, Siral2, Six4, Slc15a1, Slc25a51, Slc27a1, Slc35e1, SLC35E2B, Slc41a3, Slc47a1, Smad9, Smco1, Sod2, Spib, Ssr1, Ston2, Stx17, Syt15, Tapbp, Tars2, Tbl1xr1, Tex9, Tfcp2, Thap2,
Tln2, Tmbim1, Tmem278, Tmx4, Tnfaip6, Trim36, Trmt10a, Tspyl1, Tstd2, Ttc5, Tube1, Ubac1, Ubn2, Vsig10, Xrcc2, Zbtb6, Zbtb8a, Zc3hav1l, Zdhhc3, Zfp830, Zmat3, ZNF669, ZNF799

Gene list: mmu-miR-3082-5p
